Organism: Homo sapiens
Source: Harmonizome dataset GO Biological Process Annotations 2025
Set type: biological process
Association: gene-biological process associations from curated gene annotations
Measurement: association by literature curation

Genes (52):
- SYNGAP1 (synaptic Ras GTPase activating protein 1)
- CAV1 (caveolin 1)
- AGGF1 (angiogenic factor with G-patch and FHA domains 1)
- RAMP2 (receptor activity modifying protein 2)
- CCM2 (CCM2 scaffold protein)
- HEY2 (hes related family bHLH transcription factor with YRPW motif 2)
- RASIP1 (Ras interacting protein 1)
- HOXA1 (homeobox A1)
- STRA6 (signaling receptor and transporter of retinol STRA6)
- CUL7 (cullin 7)
- EFNB2 (ephrin B2)
- TGFB1 (transforming growth factor beta 1)
- RBPJ (recombination signal binding protein for immunoglobulin kappa J region)
- CCBE1 (collagen and calcium binding EGF domains 1)
- TNNI3 (troponin I3, cardiac type)
- SYK (spleen associated tyrosine kinase)
- ITGB8 (integrin subunit beta 8)
- SERPINF2 (serpin family F member 2)
- TBX1 (T-box transcription factor 1)
- TGFBR2 (transforming growth factor beta receptor 2)
- NF1 (neurofibromin 1)
- TGFBR1 (transforming growth factor beta receptor 1)
- EGFL8 (EGF like domain multiple 8)
- LRP5 (LDL receptor related protein 5)
- COL4A1 (collagen type IV alpha 1 chain)
- ID1 (inhibitor of DNA binding 1)
- FLT1 (fms related receptor tyrosine kinase 1)
- SHH (sonic hedgehog signaling molecule)
- APLNR (apelin receptor)
- NRP1 (neuropilin 1)
- HAS2 (hyaluronan synthase 2)
- GLMN (glomulin)
- KDR (kinase insert domain receptor)
- GJA5 (gap junction protein alpha 5)
- ANGPTL3 (angiopoietin like 3)
- ENG (endoglin)
- ADM (adrenomedullin)
- FLT4 (fms related receptor tyrosine kinase 4)
- VEGFA (vascular endothelial growth factor A)
- GDF2 (growth differentiation factor 2)
- SMAD7 (SMAD family member 7)
- LOC102724023 (glutamine amidotransferase class 1 domain containing 3B)
- PROX1 (prospero homeobox 1)
- SLC1A1 (solute carrier family 1 member 1)
- EGFL7 (EGF like domain multiple 7)
- CYP1B1 (cytochrome P450 family 1 subfamily B member 1)
- APELA (apelin receptor early endogenous ligand)
- NKX2-5 (NK2 homeobox 5)
- SOX17 (SRY-box transcription factor 17)
- LOX (lysyl oxidase)
- SOX18 (SRY-box transcription factor 18)
- WT1 (WT1 transcription factor)

Gene list: blood vessel morphogenesis
The process in which the anatomical structures of blood vessels are generated and organized. The blood vessel is the vasculature carrying blood. (Gene Ontology, GO_0048514)
Link: http://amigo.geneontology.org/amigo/term/GO:0048514
